Organism: Caenorhabditis elegans
Source: Alliance of Genome Resources disease annotations
Evidence codes: IEA electronic annotation

Associated genes (1):
- cmd-1 (Calmodulin;EF-hand domain-containing protein): implicated via orthology, IEA based on CALM3 (Hsa)

Disease: long QT syndrome 16
A long QT syndrome characterized by perinatal onset of markedly prolonged corrected QT (QTc) interval, 2:1 atrioventricular (AV) block, and bradycardia or ventricular tachycardia (torsades de pointes) that has material basis in heterozygous mutation in the CALM3 gene on chromosome 19q13.32. Syncope, cardiac arrest, and sudden death are common.
Identifier: DOID:0070533
Synonyms: CALM3-RELATED CONDITION; LQT16
Parent terms: is a autosomal dominant disease; is a catecholaminergic polymorphic ventricular tachycardia; is a long QT syndrome
